microRNA set: CUCACCC
Species: Mus musculus
Database: miEAA, miRBase Seed family mature

microRNAs (1):
- mmu-miR-1982-3p
